Organism: Mus musculus
Source: MSigDB 2026.2.Mm, GO biological process

Members (1278):
3425401B19Rik, Aars1, Abca7, Abhd17a, Abl1, Abl2, Abra, Ackr3, Acta2, Actn4, Acvr1, Acvr2a, Acvrl1, Ada, Adam17, Adam8, Adam9, Adcy10, Adcy7, Adcyap1, Adcyap1r1, Adgrg1, Adgrv1, Adipoq, Adissp,
Adora1, Adora2a, Adora2b, Adora3, Adra1a, Adra1b, Adra2a, Adra2b, Adra2c, Adrb2, Adrb3, Adtrp, Agap2, Ager, Ago1, Ago3, Agr2, Agrn, Agt, Ajuba, Akap12, Akap13, Akap5, Akap6, Akt1,
Akt3, Aldh1a3, Alkal1, Alkal2, Alox12b, Alox15, Alox8, Alpk1, Ambra1, Amh, Angpt1, Ank3, Ankrd1, Ankrd17, Ankrd42, Apela, Apoa1, Apoe, App, Ar, Arf5, Arfgef1, Arhgap6, Arhgap8, Arhgef10,
Arhgef15, Arhgef3, Arhgef5, Arl6ip5, Arrb1, Arrb2, Arrdc3, Asxl1, Asxl2, Atat1, Atf6, Atm, Atoh8, Atp2c1, Atp6ap1, Atp6v0c, Atp6v0d1, Atp6v1a, Atp6v1d, Atp6v1e1, Atr, Atxn3, Aurkb, Auts2, Avpi1,
Avpr1b, Avpr2, Axin1, Axl, Bad, Bag4, Bank1, Bax, Bbc3, Bcap31, Bcar3, Bcl10, Bcl2l11, Bclaf1, Bdnf, Becn1, Bid, Birc2, Birc5, Birc7, Bmp10, Bmp2, Bmp4, Bmp5, Bmp6,
Bmp7, Bmper, Bmpr1a, Bmpr2, Bnip2, Bok, Braf, Brcc3, Brcc3dc, Brd4, Btbd10, Btk, Bub1, C1qbp, C1qtnf1, C1qtnf12, C1qtnf2, C1qtnf3, C1qtnf4, C3, C5ar1, Calcr, Calr, Camk2a, Camk2d,
Camta1, Car8, Card10, Card11, Card14, Card19, Card9, Carm1, Cartpt, Casp1, Casp4, Casp7, Casp8, Casr, Cass4, Castor1, Cat, Cav1, Cav2, Cavin3, Cbl, Ccar2, Ccdc22, Ccdc88a, Ccdc88c,
Ccl19, Ccl21a, Ccl21b, Ccl3, Ccl5, Ccn2, Ccnq, Ccr1, Ccr1l1, Ccr2, Ccr7, Cd19, Cd24a, Cd27, Cd28, Cd300ld3, Cd36, Cd3e, Cd4, Cd40, Cd40lg, Cd44, Cd74, Cd81, Cd84,
Cd86, Cd8a, Cdc42, Cdca8, Cdh13, Cdh2, Cdh5, Cdk10, Cdk5rap3, Cdkl5, Cdkn2a, Cdon, Ceacam1, Cflar, Chd5, Cherp, Chga, Chi3l1, Chp2, Chrna7, Chuk, Cib1, Cited2, Clec16a, Clec4d,
Clec4n, Clec7a, Clu, Cmtm7, Cntf, Col3a1, Coro7, Cpne1, Cracr2a, Crebbp, Crh, Crhr1, Crhr2, Cripto, Crk, Crkl, Csf1, Csf1r, Csf3, Csk, Csnk1a1, Csnk2b, Cspg4, Ctbp2, Cth,
Ctnnb1, Ctns, Cul1, Cul3, Cx3cl1, Cx3cr1, Cxcl12, Cxcl17, Cxcr4, Cyct, Cyld, Cyp27b1, Cysltr2, D130043K22Rik, Dab2, Dab2ip, Dag1, Dcc, Dcn, Ddah1, Ddit3, Ddr1, Ddr2, Ddrgk1, Ddx1,
Ddx21, Ddx3x, Ddx5, Ddx60, Dennd2b, Depdc5, Dgki, Dgkq, Dhx15, Dhx33, Dhx35, Dhx36, Dhx58, Dixdc1, Dkk1, Dlg5, Dnajc27, Dock2, Dok4, Dok5, Dok7, Drd2, Drd4, Dsc2, Dstyk,
Dusp15, Dusp19, Dusp22, Dvl2, Dvl3, Dync1li1, Dynlt1b, Ece1, Eda, Eda2r, Edar, Edaradd, Edn1, Edn2, Edn3, Ednra, Eef1e1, Efna1, Egf, Egfr, Ei24, Eif2ak2, Eif2ak3, Eng, Ep300,
Epgn, Epha4, Epha8, Epo, Epor, Erbb2, Erbb3, Erbb4, Erc1, Erfe, Ern1, Ern2, Erp29, Esr1, Esr2, Exoc4, Extl3, Ezh2, F10, F11r, F2, F2r, F2rl1, F3, F7,
Fabp5, Fadd, Faim, Fam110c, Fam193a, Fasl, Fbh1, Fbxw11, Fbxw7, Fcer1a, Fcgr2b, Fer, Fermt2, Ffar4, Fga, Fgb, Fgd2, Fgd4, Fgf1, Fgf10, Fgf15, Fgf16, Fgf17, Fgf18, Fgf2,
Fgf20, Fgf21, Fgf22, Fgf23, Fgf3, Fgf4, Fgf5, Fgf6, Fgf7, Fgf8, Fgf9, Fgfbp3, Fgfr1, Fgfr2, Fgfr3, Fgfr4, Fgg, Fgr, Fis1, Flcn, Flna, Flot1, Flot2, Flt1, Flt4,
Fn1, Fnip1, Fnip2, Fnta, Foxa1, Foxp1, Fpr2, Fpr3, Frmd6, Frmd7, Frs2, Fshr, Fxr1, Fyn, Fzd10, Fzd4, Fzd5, Fzd7, Fzd8, Gab1, Gadd45a, Gadd45b, Gadd45g, Gapdh, Gapdhrt,
Gapdhrt2, Garem1, Gas6, Gata3, Gbp2, Gbp5, Gcg, Gcnt2, Gdf11, Gdf15, Gdf2, Gdf5, Gdf6, Gdf7, Gdnf, Gen1, Gfral, Ghr, Ghrh, Ghrl, Gip, Glce, Glipr2, Glrx, Gm28040,
Gm42742, Gm5849, Gnai2, Gnas, Golph3, Gpbar1, Gper1, Gpnmb, Gpr137, Gpr137b, Gpr137c, Gpr155, Gpr183, Gpr3, Gpr37, Gpr37l1, Gpr39, Gpr4, Gpr55, Gpr62, Gps2, Gpx1, Grem1, Grk2, Grm1,
Grm2, Grm4, Grm5, Gsdme, Gsk3b, Gsn, Gucy1a1, Gucy1a2, Hand2, Hap1, Havcr2, Hax1, Hbegf, Hcls1, Hcrtr1, Hcst, Hdac1, Hdac2, Hdac3, Hdac6, Herc6, Hexim1, Hfe, Hgf, Hic1,
Hint1, Hipk2, Hmgb1, Hmgcr, Hnf1a, Hpse, Hras, Hspa1a, Hspa1b, Htr2a, Htr2b, Htr2c, Htr6, Htt, Huwe1, Iapp, Icam1, Ifi35, Igf1, Igf1r, Igf2, Igfbp3, Igfbp4, Igfbp5, Igfbp6,
Ighe, Ighm, Ikbkb, Ikbke, Ikbkg, Il11, Il17a, Il18, Il18r1, Il19, Il1a, Il1b, Il1r1, Il1rap, Il1rn, Il20ra, Il3, Il33, Il34, Il6, Il6ra, Ilk, Inava, Incenp, Ing4,
Inhba, Ins1, Ins2, Insl3, Insr, Iqgap1, Iqgap3, Iqschfp, Irak1, Irak1bp1, Irak2, Irak3, Irak4, Irf3, Irs1, Irs2, Irs3, Irs4, Itga1, Itgal, Itgav, Itgb1, Itgb1bp1, Itgb3, Itpkb,
Itpripl1, Itsn1, Jak2, Jcad, Jmjd8, Jun, Jund, Kat2a, Kat5, Kcnk6, Kcnn4, Kdr, Kiss1r, Kit, Kitl, Kl, Klb, Klf2, Klhdc10, Klhl22, Klk1b4, Kmt2d, Knl1, Kpna4, Kpnb1,
Kras, Ksr1, Ksr2, L1cam, Lama1, Lamtor1, Lamtor2, Lamtor3, Lamtor4, Lamtor5, Laptm5, Lars1, Lat, Lats1, Lats2, Lck, Lep, Lepr, Lgals9, Lhcgr, Lif, Lilra5, Lims1, Lin28a, Litaf,
Lmcd1, Lmnb1, Lmo3, Lpar1, Lpar2, Lpar3, Lrp1, Lrp4, Lrrc19, Lrrfip1, Lrrfip2, Lrrk1, Lrrk2, Lta, Ltb, Ltbr, Ltf, Ltk, Lurap1, Lurap1l, Lyn, Mad1l1, Mad2l1, Madd, Maged1,
Magi3, Malt1, Map2k1, Map2k3, Map2k4, Map2k6, Map2k7, Map3k1, Map3k10, Map3k11, Map3k12, Map3k13, Map3k20, Map3k3, Map3k4, Map3k5, Map3k7, Map4k1, Map4k2, Map4k4, Mapk3, Mapk8, Mapk8ip1, Mapk8ip2, Mapk8ip3,
Mapkap1, Mapkbp1, Mapre2, Marchf5, Marco, Mark4, Mas1, Mat2a, Mavs, Maz, Mbip, Mc1r, Mc5r, Mcf2l, Mcl1, Med1, Mef2c, Meis3, Mertk, Met, Mfhas1, Mid1, Mid2, Mif, Mink1,
Mios, Mir205, Mir494, Mlst8, Mmd2, Mmp2, Mn1, Mos, Msr1, Mst1r, Msx1, Mt3, Mtch2, Mtdh, Mtor, Mturn, Muc20, Mul1, Mup1, Mup11, Mup2, Mup3, Mup4, Mup5, Musk,
Myc, Myd88, Mydgf, Myh9, Myo1f, Myoc, Myom1, Myorg, Nacc2, Nagk, Naip1, Naip2, Naip5, Naip6, Nampt, Ncam1, Nck1, Nck2, Nckap1l, Ncoa2, Ncoa3, Ncs1, Ndc80, Ndp, Ndrg4,
Ndst1, Necab2, Nedd4, Negr1, Nek10, Nek7, Nek9, Nelfe, Nenf, Net1, Neurod2, Nfat5, Ngf, Ngfr, Nherf1, Nkd1, Nkx3-1, Nlgn1, Nlk, Nlrp12, Nlrp3, Nmi, Nmnat1, Nmt1, Nmur1,
Nod1, Nod2, Nodal, Notch1, Notch2, Nox1, Nox4, Npnt, Nprl2, Nps, Npsr1, Nptn, Npy, Npy5r, Nqo2, Nr2c1, Nr2c2, Nr3c1, Nr3c2, Nrg1, Nrk, Nrp1, Nrxn1, Ntf3, Ntrk1,
Ntrk2, Ntrk3, Nts, Ntsr2, Nup62, Nup93, Nupr1, Oasl1, Ogt, Oprk1, Oprm1, Or2at4, Or6a2, Osbpl8, Osm, Otub1, Otud5, Otud7b, P2rx4, P2rx7, P2ry1, P2ry12, P2ry6, Pak1, Paqr3,
Park7, Parp1, Pawr, Pbld1, Pbld2, Pcp4, Pdcd10, Pdcd4, Pdcd5, Pde6g, Pde6h, Pde8a, Pde8b, Pdgfa, Pdgfb, Pdgfc, Pdgfd, Pdgfra, Pdgfrb, Pdpk1, Pebp1, Pecam1, Peli1, Peli2, Peli3,
Phb1, Phb2, Phlpp1, Pias4, Picalm, Pih1d1, Pik3ap1, Pik3ca, Pik3cb, Pik3cg, Pik3r1, Pik3r5, Pik3r6, Pikfyve, Pim1, Pim2, Pink1, Pip4p1, Pja1, Pja2, Pla2g5, Pla2g6, Pla2r1, Plagl2, Plcb1,
Plcg2, Pld2, Plpp3, Plscr1, Plxnb1, Pmaip1, Pml, Ppard, Pparg, Ppia, Ppp1r15a, Ppp2ca, Ppp3ca, Ppp3cb, Ppp3cc, Ppp3r1, Ppp3r2, Ppp5c, Prag1, Prdx2, Prdx3, Prkaa1, Prkaa2, Prkca, Prkcb,
Prkcd, Prkce, Prkcz, Prkd1, Prkd2, Prkn, Prkra, Prl, Prmt1, Prnp, Prok1, Pros1, Prox1, Prpf4b, Prr5, Prr5l, Prxl2c, Psap, Psen1, Psma6, Psmc3ip, Ptbp1, Pten, Ptger1, Ptger2,
Ptger4, Ptgis, Ptk2, Ptk2b, Ptp4a3, Ptpn1, Ptpn11, Ptpn14, Ptpn2, Ptpn21, Ptpn22, Ptpn6, Ptprc, Ptprj, Pum1, Pum2, Pycard, Rac1, Rack1, Rad9a, Raf1, Ramp3, Rap1a, Rap1b, Rapgef1,
Rapgef2, Rara, Rasd2, Rasgef1a, Rasgrf1, Rasgrp1, Rassf2, Rb1cc1, Rbck1, Rbx1, Rc3h1, Rc3h2, Reg3a, Rela, Rell1, Rell2, Reln, Ret, Rgl2, Rheb, Rhebl1, Rhoa, Rictor, Ripk1, Ripk2,
Ripk3, Rit2, Rln1, Rnf13, Rnf152, Rnf167, Rnf183, Rnf31, Rnf39, Robo1, Rock1, Rock2, Ror1, Ror2, Rpl11, Rpl23, Rpl26, Rpl37, Rps15, Rps20, Rps23rg1, Rps3, Rps6kb1, Rps7, Rptor,
Rraga, Rragb, Rragc, Rragd, Rsad2, Rtkn2, Rtn4, Rtn4r, Rwdd3, Rxra, Rxrb, Ryk, S100a13, S100a4, S100a7l2, S100a8, S100a9, S100b, Samtor, Sash1, Sav1, Scarb1, Schip1, Scimp, Sco1,
Sct, Sec13, Seh1l, Selp, Sema3e, Sema4c, Sema4d, Sema5a, Sema7a, Septin4, Serinc3, Serpina12, Serpinf2, Sesn2, Sfn, Sfpq, Sh3glb1, Sh3rf1, Sh3rf2, Sh3rf3, Sharpin, Shc1, Shisa5, Shoc2, Shq1,
Siah1a, Siah1b, Sik3, Sirt1, Skil, Skp2, Slamf1, Slc12a1, Slc15a3, Slc15a4, Slc19a1, Slc30a10, Slc38a9, Slc46a2, Slc8a2, Slc9a1, Slco3a1, Smad3, Smad4, Smarca4, Smcr8, Smpd3, Snw1, Sod1, Sorbs3,
Sos1, Sos2, Sox11, Sox2, Spag9, Spatc1l, Specc1l, Sphk1, Spi1, Spop, Sppl3, Spred1, Spred2, Spring1, Spry2, Srarp, Src, Srms, Sstr4, Stambpl1, Stard10, Stat3, Steap3, Sting1, Stk19,
Stk25, Stk3, Stk39, Stk4, Stmp1, Stox1, Styxl1, Syk, Synpo2l, Taar1, Tab1, Tab2, Tab3, Taf6, Taok1, Taok2, Taok3, Tasl, Tbk1, Tbx1, Tcf7l2, Tcim, Tek, Terf2ip, Tff2,
Tfrc, Tgfa, Tgfb1, Tgfb2, Tgfb3, Tgfbr1, Tgfbr2, Tgfbr3, Tgm2, Thap11, Thbs1, Thpo, Thra, Thrb, Tial1, Tiam1, Ticam1, Ticam2, Tifa, Tifab, Timp2, Tirap, Tlr2, Tlr3, Tlr4,
Tlr6, Tlr7, Tlr8, Tlr9, Tmc8, Tmco3, Tmem100, Tmem33, Tnf, Tnfaip8l3, Tnfrsf11a, Tnfrsf19, Tnfrsf1a, Tnfsf10, Tnfsf11, Tnfsf14, Tnfsf15, Tnik, Tnip2, Tns3, Tpbg, Tpd52l1, Tpr, Tradd, Traf1,
Traf2, Traf3ip2, Traf4, Traf5, Traf6, Traf7, Trappc9, Trat1, Trem2, Treml4, Trim10, Trim12a, Trim12c, Trim13, Trim15, Trim21, Trim25, Trim26, Trim3, Trim30a, Trim30b, Trim30c, Trim30d, Trim32, Trim38,
Trim44, Trim5, Trim52, Trim55, Trim56, Trim62, Trim65, Trim69, Trim8, Trip6, Trp53, Trp53bp1, Trp73, Trpv4, Tsc1, Tsc2, Tspyl5, Tti1, Twsg1, Txn1, Tyro3, Ubb, Ubd, Ube2i, Ube2n,
Ube2v1, Ube3a, Ucn, Unc5b, Unc5cl, Usp15, Usp17le, Usp32, Usp4, Usp50, Usp9x, Uxt, Vangl2, Vav1, Vav2, Vav3, Vcp, Vdr, Vegfa, Vegfb, Vip, Vnn1, Vwf, Wac, Wbp2,
Wdfy1, Wdr24, Wdr59, Wnt16, Wnt4, Wnt5a, Wnt7a, Wnt7b, Wwc1, Xbp1, Xiap, Xrcc3, Ywhab, Ywhae, Ywhag, Zap70, Zbtb7b, Zc3h12a, Zc3hav1, Zcchc3, Zdhhc1, Zdhhc3, Zdhhc5, Zdhhc9, Zeb2,
Zfp385a, Zfp622, Znhit1

Gene list: GOBP_POSITIVE_REGULATION_OF_INTRACELLULAR_SIGNAL_TRANSDUCTION
positive regulation of intracellular signal transduction
Exact source: GO:1902533
